GO term: proton-transporting ATP synthase complex assembly
Species: Aspergillus nidulans FGSC A4
Database: Gene Ontology annotations
Description: The aggregation, arrangement and bonding together of a proton-transporting ATP synthase (also known as F-type ATPase), a two-sector ATPase found in the inner membrane of mitochondria and chloroplasts, and in bacterial plasma membranes.
Identifier: GO:0043461
Synonyms: F-type ATPase complex assembly
Parent terms: is a proton-transporting two-sector ATPase complex assembly
Child terms with annotated genes: mitochondrial proton-transporting ATP synthase complex assembly (4)
Aspect: biological process
Evidence codes: IEA electronic annotation

Genes annotated directly (1):
- ANIA_09062 (ATP synthase complex assembly protein ATP12): involved in, IEA

Further genes annotated to more specific terms (3):
ANIA_01230, ANIA_03758, atp23
